Organism: Mus musculus
Source: DIANA-TarBase v9

Targets supported by HITS-CLIP (2):
Mcm2, Obi1

microRNA: mmu-miR-7118-3p
